GO term: mitochondrial thiamine pyrophosphate transmembrane transport
Species: Saccharomyces cerevisiae S288C
Database: Gene Ontology annotations
Description: The process in which thiamine pyrophosphate is transported across a mitochondrial membrane, into or out of the mitochondrion.
Identifier: GO:1990545
Parent terms: is a thiamine pyrophosphate transmembrane transport
Aspect: biological process
Evidence codes: IDA direct assay; IMP mutant phenotype

Genes annotated directly (1):
- TPC1 (thiamine transporter TPC1): involved in, IDA PMID:12411483; IMP PMID:12411483
